# DDX19B

Organism: Homo sapiens
Source: miEAA, NPInter mature

microRNAs (16):
hsa-miR-196b-3p, hsa-miR-874-3p, hsa-miR-573, hsa-miR-521, hsa-miR-1294, hsa-miR-3189-3p, hsa-miR-4500, hsa-miR-4458, hsa-miR-98-5p, hsa-miR-196a-3p, hsa-miR-3174, hsa-miR-1909-3p, hsa-miR-202-3p, hsa-miR-4312, hsa-miR-2861, hsa-miR-1914-3p
